Compounds and their targets, Probes & Drugs
Organism: Homo sapiens
Each line gives the genes, then the name.

SCN5A (biochemical pActivity 6.34; cellular pActivity 6.34); SCN9A (biochemical pActivity 7.14; cellular pActivity 7.14) -> PD192346
SCN5A (biochemical pActivity 6.34; cellular pActivity 6.34); SCN9A (biochemical pActivity 7.77; cellular pActivity 7.77) -> PD189252
SCN5A (biochemical pActivity 6.36); SCN9A (biochemical pActivity 5.77) -> PD190403
SCN5A (biochemical pActivity 6.37) -> PD191923
SCN5A (biochemical pActivity 6.37; cellular pActivity 6.37); SCN9A (biochemical pActivity 7.8; cellular pActivity 7.8) -> PD192168
SCN5A (biochemical pActivity 6.38) -> PD191924
SCN5A (biochemical pActivity 6.38; cellular pActivity 6.38); CYP3A4 (cellular pActivity 5.26) -> PD192143
SCN5A (biochemical pActivity 6.38; cellular pActivity 6.38); SCN9A (biochemical pActivity 7.39; cellular pActivity 7.39) -> PD191741
SCN5A (biochemical pActivity 6.39; cellular pActivity 6.39); SCN9A (biochemical pActivity 6.06; cellular pActivity 6.06); KCNH2 (biochemical pActivity 5.7) -> PD190381
SCN5A (biochemical pActivity 6.3; cellular pActivity 6.3) -> PD192177
SCN5A (biochemical pActivity 6.3; cellular pActivity 6.3); SCN9A (biochemical pActivity 6.1; cellular pActivity 6.1); KCNH2 (cellular pActivity 5.39) -> PD190066
SCN5A (biochemical pActivity 6.4) -> PD191651
SCN5A (biochemical pActivity 6.44) -> PD192102
SCN5A (biochemical pActivity 6.44; cellular pActivity 6.44); KCNH2 (biochemical pActivity 5.85); SCN9A (biochemical pActivity 5.74; cellular pActivity 5.75) -> PD190281
SCN5A (biochemical pActivity 6.45) -> PD190257
SCN5A (biochemical pActivity 6.45) -> PD191926
SCN5A (biochemical pActivity 6.45; cellular pActivity 6.45); SCN9A (biochemical pActivity 7.1; cellular pActivity 7.1) -> PD191829
SCN5A (biochemical pActivity 6.46; cellular pActivity 6.46) -> PD192181
SCN5A (biochemical pActivity 6.47; cellular pActivity 6.47) -> PD192088
SCN5A (biochemical pActivity 6.47; cellular pActivity 6.47); SCN9A (biochemical pActivity 7.66; cellular pActivity 7.66) -> PD191827
SCN5A (biochemical pActivity 6.4; cellular pActivity 6.4); SCN9A (biochemical pActivity 7.74; cellular pActivity 7.75) -> PD192161
SCN5A (biochemical pActivity 6.52); SCN9A (biochemical pActivity 7.15); KCNH2 (biochemical pActivity 5.92) -> PD190383
SCN5A (biochemical pActivity 6.55) -> PD191649
SCN5A (biochemical pActivity 6.58; cellular pActivity 6.58) -> PD192159
SCN5A (biochemical pActivity 6.59; cellular pActivity 6.58); CYP3A4 (cellular pActivity 5.2) -> PD192098
SCN5A (biochemical pActivity 6.62; cellular pActivity 6.62) -> PD192146
SCN5A (biochemical pActivity 6.62; cellular pActivity 6.62); SCN9A (biochemical pActivity 6.05; cellular pActivity 6.05); KCNH2 (biochemical pActivity 7.0) -> PD190374
SCN5A (biochemical pActivity 6.64; cellular pActivity 6.64); SCN9A (biochemical pActivity 9.3; cellular pActivity 9.3) -> PD190489
SCN5A (biochemical pActivity 6.65); CYP1A2 (biochemical pActivity 5.1) -> PD189979
SCN5A (biochemical pActivity 6.66; cellular pActivity 6.66); SCN9A (biochemical pActivity 8.05; cellular pActivity 8.05) -> PD191720
SCN5A (biochemical pActivity 6.68) -> PD191648
SCN5A (biochemical pActivity 6.7); SCN9A (biochemical pActivity 6.59); KCNH2 (biochemical pActivity 6.12) -> PD190382
SCN5A (biochemical pActivity 6.72); SCN9A (biochemical pActivity 6.89); KCNH2 (biochemical pActivity 6.22) -> PD190345
SCN5A (biochemical pActivity 6.74) -> PD189952
SCN5A (biochemical pActivity 6.74; cellular pActivity 6.74); SCN9A (biochemical pActivity 7.72; cellular pActivity 7.72) -> PD191826
SCN5A (biochemical pActivity 6.78) -> PD191650
SCN5A (biochemical pActivity 6.8); SCN9A (biochemical pActivity 6.96) -> PD190138
SCN5A (biochemical pActivity 6.91) -> PD191646
SCN5A (biochemical pActivity 6.92); SCN9A (biochemical pActivity 6.82); KCNH2 (biochemical pActivity 5.94) -> PD190398
SCN5A (biochemical pActivity 6.93; cellular pActivity 6.93); SCN9A (biochemical pActivity 7.14; cellular pActivity 7.14) -> PD191839
